GO term: CTDK-1 complex
Species: Nakaseomyces glabratus CBS 138
Database: Gene Ontology annotations
Description: A positive transcription elongation factor complex that comprises the CDK kinase CTK1 (in budding yeast), Lsk1 (in fission yeast) (corresponding to the Panther PTHR24056:SF39 family), a cyclin and an additional gamma subunit (corresponding to the InterPRO entry IPR024638).
Identifier: GO:0070692
Synonyms: C-terminal domain kinase I complex; CTDK-I complex; Ctk complex
Parent terms: is a cyclin/CDK positive transcription elongation factor complex
Aspect: cellular component
Evidence codes: IEA electronic annotation

Genes annotated directly (1):
- CAGL0D02992g: part of, IEA
